Organism: Mus musculus
Source: DoRothEA, low-confidence levels D and E
Confidence scale: A (highest, curated) to E (lowest, predicted from motifs or co-expression)

Confidence E, positive mode of regulation (235):
Abl2, Acaca, Acly, Adam17, Adar, Afap1, Ahctf1, Ahr, Ak4, Akap13, Amotl1, Ankrd12, Ankrd17, Ano6, Apol6, Arap2, Arf6, Arhgef12, Arid1a, Arl13b, Asap1, Ash1l, Asxl2, Atf6, Atg2b,
Atp11a, Atp11c, Atp2b1, Atp2b4, B4galt5, Baz1a, Bcor, Bicd2, Birc3, Birc6, Bmal2, Bmpr2, Bms1, Bptf, Brd4, Brms1l, Caprin1, Cbfb, Cd44, Cdk12, Cdk14, Chd1, Chic2, Chsy1, Clip1,
Clip2, Cltc, Cmtm6, Crk, Crybg3, Csnk1a1, Ctnna1, Ctnnd1, Cttnbp2nl, Cul3, Cyb5r4, D1Pas1, Dcaf1, Dcaf12, Ddx3x, Dennd4a, Dpy19l1, Eif2s1, Epc2, Erap1, Etfb, Etfbl, Ets1, Ext1, Fam114a2,
Fbh1, Fbxo11, Fbxw11, Fmc1, Fndc3b, Gfod2, Gne, Gnl3l, Heatr1, Hipk1, Hivep2, Hivep3, Hnrnpf, Hnrnph2, Hrh1, Huwe1, Ifi208, Ifi213, Ifi214, Ifnar2, Il13ra1, Il1rap, Il4ra, Il6st, Ino80,
Iqgap1, Itch, Itpripl2, Jak1, Jmjd1c, Kat6a, Kbtbd2, Kctd20, Kdm1b, Klhl18, Klhl5, Kmt2c, Kmt2e, Kras, Macf1, Mak16, Map4k4, Mapre1, Mcmbp, Mctp1, Mcub, Mdfic, Med1, Med13, Mex3c,
Mfap3, Mfhas1, Mob1a, Mprip, Mtpn, Mtrr, Mycbp2, Myo1e, Naa15, Ncoa7, Nemf, Nfat5, Nfkb1, Nipbl, Nom1, Nrip1, Nudcd1, Nufip2, Nup153, Nup205, Nup98, Osbpl8, Otud4, Pak2, Pappa,
Patl1, Pdzd8, Peak1, Pitpnb, Plekhg1, Pmm1, Pnpla8, Ppp2r5e, Ppp3ca, Prdm2, Prdm4, Prkdc, Prrc2c, Rab3gap2, Rala, Rbbp8, Rbmx, Rbmxl1, Rell1, Rif1, Rigi, Rnf111, Rnf169, Rnf6, Rngtt,
Rps6ka3, Scaf4, Setd2, Setx, Sh3pxd2a, Sh3rf1, Shoc2, Slc17a5, Slc72a1, Slc9b2, Slk, Smarcc1, Snx9, Sp110, Spen, Spred1, Sptlc1, Spty2d1, Ssh1, Stard3nl, Stau1, Stim1, Stk24, Strn, Suv39h2,
Syne2, Synj1, Synj2, Taf2, Taf4b, Tasor2, Tcf20, Tifa, Tnfrsf1a, Top1, Traf3ip2, Trappc10, Trim44, Trp53, Trp53bp2, Trrap, Uap1, Ube2z, Ubqln1, Ubr5, Ugdh, Usp34, Usp37, Usp9x, Wapl,
Wdfy1, Wdr82, Xrn2, Yes1, Ywhag, Zc3h15, Zfp217, Zfp800, Zfp957, Znfx1

Transcription factor: Hivep1 (human immunodeficiency virus type I enhancer binding protein 1)
